Unc-6 iModulon
Acinetobacter baumannii AB5075, iModulonDB, dataset precise139

Function: Uncharacterized iModulon 6
Category: Uncharacterized
Method: independent component analysis of an RNA expression compendium
Expression variance explained: 0.34%

Member genes:
- ABUW_1998: phage replication protein [Replication, recombination and repair]
- ABUW_1999: hypothetical protein
- ABUW_2006: hypothetical protein
- ABUW_2007: hypothetical protein
- ABUW_2009: phage replication protein [Replication, recombination and repair]
- ABUW_2010: hypothetical protein
- ABUW_2017: hypothetical protein
- ABUW_2018: hypothetical protein
- ABUW_2020: phage replication protein [Replication, recombination and repair]
- ABUW_2021: hypothetical protein
- ABUW_2028: hypothetical protein
- ABUW_2029: hypothetical protein
- ABUW_2030: hypothetical protein
- ABUW_2031: phage replication protein [Replication, recombination and repair]
- ABUW_2032: hypothetical protein
